GO term: fibrinolysis
Species: Rattus norvegicus
Database: Gene Ontology annotations
Description: A process that solubilizes fibrin in the bloodstream of a multicellular organism, chiefly by the proteolytic action of plasmin.
Identifier: GO:0042730
Parent terms: is a negative regulation of blood coagulation
Aspect: biological process
Evidence codes: IBA biological aspect of ancestor; IEA electronic annotation; IMP mutant phenotype; ISO sequence orthology

Genes annotated directly (9):
- Fgg (fibrinogen gamma chain): involved in, ISO
- Plau (plasminogen activator, urokinase): acts upstream of or within, ISO | involved in, IBA
- Fgb (fibrinogen beta chain): involved in, IEA; ISO
- Plg (plasminogen): involved in, IBA; ISO
- Cpb2 (carboxypeptidase B2): involved in, IMP PMID:11848438; IEA; IBA
- Fga (fibrinogen alpha chain): involved in, IBA; ISO
- F2 (coagulation factor II, thrombin): involved in, ISO
- Gp1ba (glycoprotein Ib platelet subunit alpha): involved in, ISO
- Anxa2 (annexin A2): acts upstream of or within, ISO
